# RHO GTPases Activate ROCKs

Organism: Rattus norvegicus
Source: Reactome, Enrichment Map gene sets
Note: members projected from human orthologs

Genes (4):
Rhoa Rhob Rock1 Rock2

Identifier: 10185505
